Disease: adenoma
Species: Danio rerio
Database: Alliance of Genome Resources disease annotations
Description: A cell type benign neoplasm that is composed_of epithelial tissue in which tumor cells form glands or glandlike structures.
Identifier: DOID:657
Synonyms: acinar cell adenoma; acinic cell adenoma; adenomas; basal cell adenoma; Basal Cell Adenomas; Monomorphic Adenoma
Parent terms: is a cell type benign neoplasm; is a Glandular and Epithelial Neoplasms
Child terms with annotated genes: colorectal adenoma (29); hepatocellular adenoma (4); colon adenoma (9); cystadenoma (1); renal adenoma (1); pituitary adenoma (21); gastrointestinal adenoma (1); pleomorphic adenoma (1); bile duct adenoma (1); lung adenoma (1); oxyphilic adenoma (2); adrenal adenoma (3); adenomatoid tumor (1); Islet Cell Adenoma (16); Adenomatous Polyps (15); Mesothelioma (36); Fibroadenoma (4); Pancreatic Adenoma (17)
Evidence codes: IEA electronic annotation

Associated genes (24):
- ephx5 (epoxide hydrolase 5): implicated via orthology, IEA based on EPHX1 (Hsa)
- apc (APC regulator of WNT signaling pathway): implicated via orthology, IEA based on APC (Hsa)
- esr1 (estrogen receptor 1): implicated via orthology, IEA based on ESR1 (Hsa)
- fosl1b (FOS like 1, AP-1 transcription factor subunit b): marker via orthology, IEA based on FOSL1 (Hsa)
- wnt4b (wingless-type MMTV integration site family, member 4b): marker via orthology, IEA based on WNT4 (Hsa)
- tncb (tenascin Cb): marker via orthology, IEA based on TNC (Hsa)
- septin9a (septin 9a): implicated via orthology, IEA based on SEPTIN9 (Hsa)
- wnt4 (wingless-type MMTV integration site family, member 4): marker via orthology, IEA based on WNT4 (Hsa)
- efemp1 (EGF-like fibulin extracellular matrix protein 1): marker via orthology, IEA based on EFEMP1 (Hsa)
- mslnb (mesothelin b): implicated via orthology, IEA based on MSLN (Hsa)
- alx4b (ALX homeobox 4b): implicated via orthology, IEA based on ALX4 (Hsa)
- fosl1a (FOS like 1, AP-1 transcription factor subunit a): marker via orthology, IEA based on FOSL1 (Hsa)
- wnt2 (wingless-type MMTV integration site family member 2): marker via orthology, IEA based on WNT2 (Hsa)
- septin9b (septin 9b): implicated via orthology, IEA based on SEPTIN9 (Hsa)
- tp73 (tumor protein p73): implicated via orthology, IEA based on TP73 (Hsa)
- tnca (tenascin Ca): marker via orthology, IEA based on TNC (Hsa)
- ncam1b (neural cell adhesion molecule 1b): marker via orthology, IEA based on NCAM1 (Hsa)
- alx4a (ALX homeobox 4a): implicated via orthology, IEA based on ALX4 (Hsa)
- mslna (mesothelin a): implicated via orthology, IEA based on MSLN (Hsa) | marker via orthology, IEA based on Msln (Rno)
- mafaa (MAF bZIP transcription factor Aa): implicated via orthology, IEA based on MAFA (Hsa)
- esr2b (estrogen receptor 2b): marker via orthology, IEA based on ESR2 (Hsa)
- esr2a (estrogen receptor 2a): marker via orthology, IEA based on ESR2 (Hsa)
- ephx1 (epoxide hydrolase 1, microsomal (xenobiotic)): implicated via orthology, IEA based on EPHX1 (Hsa)
- ncam1a (neural cell adhesion molecule 1a): marker via orthology, IEA based on NCAM1 (Hsa)

Further genes annotated to more specific terms (138):
- acvr1ba (activin A receptor type 1Ba)
- acvr1bb (activin A receptor type 1Bb)
- ada (adenosine deaminase)
- adma (adrenomedullin a)
- admb (adrenomedullin b)
- aip (AHR interacting HSP90 co-chaperone)
- anapc2 (anaphase promoting complex subunit 2)
- apc2 (APC regulator of WNT signaling pathway 2)
- atp7b (ATPase copper transporting beta)
- axin2 (axin 2 (conductin, axil))
- bap1 (BRCA1 associated deubiquitinase 1)
- bcl10 (BCL10 immune signaling adaptor)
- birc7 (baculoviral IAP repeat containing 7)
- bmp4 (bone morphogenetic protein 4)
- bmpr1aa (bone morphogenetic protein receptor type 1Aa)
- bmpr1ab (bone morphogenetic protein receptor type 1Ab)
- braf (B-Raf proto-oncogene, serine/threonine kinase)
- btc (betacellulin, epidermal growth factor family member)
- carm1 (coactivator associated arginine methyltransferase 1)
- ccnd1 (cyclin D1)
- ccnd2a (cyclin D2, a)
- ccnd2b (cyclin D2, b)
- cdh23 (cadherin related 23)
- cdkn1a (cyclin dependent kinase inhibitor 1A)
- cdkn1bb (cyclin dependent kinase inhibitor 1Bb)
- cebpd (CCAAT enhancer binding protein delta)
- chka (choline kinase alpha)
- chrna7a (cholinergic receptor nicotinic alpha 7 subunit)
- csnk1a1 (casein kinase 1, alpha 1)
- csnk1da (casein kinase 1, delta a)
- csnk1db (casein kinase 1, delta b)
- csnk1e (casein kinase 1, epsilon)
- cux1a (cut like homeobox 1a)
- cux1b (cut like homeobox 1b)
- cxcl12a (C-X-C motif chemokine ligand 12a)
- cxcl12b (C-X-C motif chemokine ligand 12b)
- cyp11c1 (cytochrome P450, family 11, subfamily C, polypeptide 1)
- cyp24a1 (cytochrome P450 family 24 subfamily A member 1)
- daxx (death domain associated protein)
- egfra (epidermal growth factor receptor a (erythroblastic leukemia viral (v-erb-b) oncogene homolog, avian))
- egfrb (epidermal growth factor receptor b (erythroblastic leukemia viral (v-erb-b) oncogene homolog, avian))
- emx2 (empty spiracles homeobox 2)
- ezh2 (enhancer of zeste 2 polycomb repressive complex 2 subunit)
- f5 (coagulation factor V)
- fmr1 (fragile X messenger ribonucleoprotein 1)
- fosaa (Fos proto-oncogene, AP-1 transcription factor subunit a)
- fosab (Fos proto-oncogene, AP-1 transcription factor subunit b)
- fxr2 (FMR1 autosomal homolog 2)
- gnas (GNAS complex locus)
- gpr101 (G protein-coupled receptor 101)
- gpx2 (glutathione peroxidase 2)
- gpx3 (glutathione peroxidase 3)
- gstm.1 (glutathione S-transferase mu, tandem duplicate 1)
- gstm.2 (glutathione S-transferase mu tandem duplicate 2)
- gstp1.1 (glutathione S-transferase pi 1.1)
- gstp1.2 (glutathione S-transferase pi 1.2)
- hnf1a (HNF1 homeobox a)
- hp (haptoglobin)
- hpgd (15-hydroxyprostaglandin dehydrogenase)
- htra1a (HtrA serine peptidase 1a)
- htra1b (HtrA serine peptidase 1b)
- ihha (Indian hedgehog signaling molecule a)
- ihhb (Indian hedgehog signaling molecule b)
- il7r (interleukin 7 receptor)
- ins (preproinsulin)
- insb (preproinsulin b)
- jun (Jun proto-oncogene, AP-1 transcription factor subunit)
- kdm6a (lysine demethylase 6A)
- kdm6al (lysine (K)-specific demethylase 6A, like)
- kita (KIT proto-oncogene, receptor tyrosine kinase a)
- kitb (KIT proto-oncogene, receptor tyrosine kinase b)
- kras (KRas proto-oncogene, GTPase)
- mapk8a (mitogen-activated protein kinase 8a)
- mapk8b (mitogen-activated protein kinase 8b)
- mcama (melanoma cell adhesion molecule a)
- mcamb (melanoma cell adhesion molecule b)
- men1 (multiple endocrine neoplasia I)
- mir193b (microRNA 193b)
- mir200b (microRNA 200b)
- mlh1 (mutL homolog 1, colon cancer, nonpolyposis type 2 (E. coli))
- msh3 (mutS homolog 3 (E. coli))
- mutyh (mutY DNA glycosylase)
- myca (MYC proto-oncogene, bHLH transcription factor a)
- mycb (MYC proto-oncogene, bHLH transcription factor b)
- ncoa2 (nuclear receptor coactivator 2)
- nf2a (NF2, moesin-ezrin-radixin like (MERLIN) tumor suppressor a)
- nf2b (NF2, moesin-ezrin-radixin like (MERLIN) tumor suppressor b)
- nthl1 (nth-like DNA glycosylase 1)
- plag1 (pleiomorphic adenoma gene 1)
- plcg1 (phospholipase C, gamma 1)
- prkacaa (protein kinase, cAMP-dependent, catalytic, alpha, genome duplicate a)
- prkacab (protein kinase, cAMP-dependent, catalytic, alpha, genome duplicate b)
- prl (prolactin)
- prl2 (prolactin 2)
- prlra (prolactin receptor a)
- prlrb (prolactin receptor b)
- ptch1 (patched 1)
- ptgis (prostaglandin I2 (prostacyclin) synthase)
- ptgs2a (prostaglandin-endoperoxide synthase 2a)
- ptgs2b (prostaglandin-endoperoxide synthase 2b)
- ptpn11a (protein tyrosine phosphatase non-receptor type 11a)
- rac1a (Rac family small GTPase 1a)
- rac1b (Rac family small GTPase 1b)
- raf1a (Raf-1 proto-oncogene, serine/threonine kinase a)
- raf1b (Raf-1 proto-oncogene, serine/threonine kinase b)
- rbp4 (retinol binding protein 4, plasma)
- rps15 (ribosomal protein S15)
- sdha (succinate dehydrogenase complex, subunit A, flavoprotein (Fp))
- selenoh (selenoprotein H)
- selenop (selenoprotein P)
- selenos (selenoprotein S)
- sephs3 (selenophosphate synthetase 3)
- setd2 (SET domain containing 2, histone lysine methyltransferase)
- si:dkey-78a14.4 (si:dkey-78a14.4)
- si:dkey-78a14.5 (si:dkey-78a14.5)
- si:rp71-1f1.5 (si:rp71-1f1.5)
- slc2a2 (solute carrier family 2 member 2)
- slc7a5 (solute carrier family 7 member 5)
- smad4a (SMAD family member 4a)
- smad4b (SMAD family member 4b)
- smo (smoothened, frizzled class receptor)
- tet2 (tet methylcytosine dioxygenase 2)
- tgfa (transforming growth factor, alpha)
- tgfb1a (transforming growth factor, beta 1a)
- tgfb1b (transforming growth factor, beta 1b)
- tnfrsf1a (tumor necrosis factor receptor superfamily, member 1a)
- traf7 (TNF receptor-associated factor 7)
- ttr (transthyretin (prealbumin, amyloidosis type I))
- txnrd3 (thioredoxin reductase 3)
- usp8 (ubiquitin specific peptidase 8)
- wnt7ba (wingless-type MMTV integration site family, member 7Ba)
- wnt7bb (wingless-type MMTV integration site family, member 7Bb)
- wt1a (WT1 transcription factor a)
- wt1b (WT1 transcription factor b)
- xrcc1 (X-ray repair complementing 1)
- zgc:101040 (zgc:101040)
- zgc:103601 (zgc:103601)
- zgc:56585 (zgc:56585)
